# HIVEP3 (HIVEP zinc finger 3)

Organism: Homo sapiens
Source: ChEA3 tissue library, all tissues
Content: genes co-expressed with the factor in samples of this tissue

Co-expressed genes (300):
CSF2RA, FMNL3, TRAF1, CFAP251, FLCN, NFKB1, RUNX3, TNFRSF4, RELB, ARK2C, AC008686.1, TTL, NFKB2, TNIP3, COG8, VDAC1P8, GCM1, RP11-329N22.2, MAS1, PIM3, MMP19, TNF, CH507-9B2.1, REL, FKBP9P1,
DOT1L, AMPD3, PFKFB3, ARHGEF10, TNFRSF1B, ZNF493, CIITA, RP11-486B10.4, PARP15, ICAM1, FEM1A, TNFAIP8, IL21R, LLNLF-173C4.1, NFKBID, CCR5, NR4A3, ZC3H12A, MYO9B, MSC, TBX21, RNPEPL1, SLC43A3, HIVEP2, TICAM1,
LCP2, NOVA2, SRCAP, CPEB1, RP11-354K4.1, RP5-928E24.4, EHD1, NINJ1, KDM6B, LILRB4, ATF6, TRPM2, NFATC1, CD68, ITGAL, STAB1, RAPGEF1, SBNO2, ARHGAP31, STAT6, GPR132, EPOP, ADORA2A, KIR2DL1, ZMIZ2,
RP11-126O22.1, PLAUR, EGR2, MLLT6, NFKBIE, PTGIR, DUSP5, RAB29, SLC15A3, SLC2A6, GPR84, RHBDF2, GPR35, CSF1R, LRP12, RAB7B, TNIP1, EMILIN2, BCL3, CARMIL2, BFSP1, TRAV24, SLAMF1, SOCS1, LILRB1,
MAP2K3, CD6, IRAK2, CD274, SPHK1, SIGLEC1, DUSP2, ETV3, IBA57, C1QC, NFIC, PIK3R5, LLNLF-176F2.1, AC004386.4, MAN2B1, CD5, DOCK10, LILRB5, CTSB, KCNN4, CD40, SEMA6B, IL10, UBA52P6, SERPINB2,
ARID5A, AHRR, IER3, IL1RN, NTNG1, IRF5, SLC43A2, NABP1, FZD5, PLK3, CTSZ, IP6K3, SH3TC1, BICDL1, BACH2, BCL2A1, CD4, SRC, SOD2, SULT1A1, NLRC5, ZNFX1, RILPL2, RASSF5, BATF,
PLAG1, LGMN, TRIM56, LPXN, SLAMF7, PRPF18, RUNX1, NIPAL4, PPP1R18, SRGAP1, CD163, IRF1, SGPP2, CCRL2, C1QA, CHST11, CXCL3, INSIG1, ZNF578, IL10RA, FOLR2, RNASE1, TMEM106A, SOCS3, NCKAP1L,
ZNF688, VAV1, DTX2P1, LILRB2, TYMP, CD84, DNAJB5P1, AKNA, SERTAD1, TRIM38, PTPN1, METRNL, AHDC1, KMO, P2RX7, TMEM51, ANKLE2, STAT5A, PILRA, PAX5, RNF19B, GBP2, KDM2A, RGS16, FNBP1,
CCL3L3, SUSD6, GADD45B, PDCD1, IL1B, ERMARD, TNFAIP2, WDFY4, GRAMD1A, NUBPL, PPARD, MAML2, LRRC8C, ADGRE2, CCR4, TNFSF14, CD83, MMP9, RP13-128O4.3, RP4-583P15.15, TNFRSF14, CFLAR, KMT2D, FERMT3, NCOR2,
CD44, FNIP2, BTG2, CICP27, RHOG, CD28, ITK, TAP1, CEBPB, NDST2, KIFC3, IRF4, MRPL23, SRRM2, IL4R, SFMBT2, ITPR2, CCL3, STX11, FTL, RP11-274B21.12, SIGLEC9, MYO1G, MSR1, SH2B3,
GFOD1, PML, POLR2J3, RASA4, DOCK2, SALL4, PARP14, TRBV10-2, P2RX4, LEF1, LHFPL2, IKZF1, RNF213, LACTB, RREB1, ICOSLG, TOM1, CC2D1B, IFI30, NRROS, TRAF3, MAFB, SIRPA, FIS1, KCNK13,
SLC25A48, CTD-2192J16.22, VSIG4, LAPTM5, USP12, LGALS9, RELT, TNRC18P1, GRN, FOSL2, FBRS, SPSB1, RASSF4, PTPRE, PIK3AP1, IL7R, SCRG1, RFTN1, ITGAX, ADCY7, KCNC4, TREM2, SAMSN1, MOB3C, RGCC
